Organism: Drosophila melanogaster
Source: Gene Ontology annotations
Aspect: molecular function
Evidence codes: IDA direct assay

Genes annotated directly (1):
- Bdbt (Bride of doubletime): enables, IDA (has input dco) PMID:32750048

Further genes annotated to more specific terms (36):
ASPP, bsd, Cdc37, Cdk5alpha, CG1791, CG31832, CG41520, CG9593, chif, Cks30A, Cks85A, CycK, CycT, CycY, Dap160, gnu, jeb, ksr, Lkb1, Mat1, mats, Mo25, Mob2, Mob3, Parp16,
Pdk1, Pgam5, Rac1, Rac2, Ras85D, Rheb, rictor, RpLP1, Sin1, Stlk, Tctp

GO term: kinase activator activity
Binds to and increases the activity of a kinase, an enzyme which catalyzes of the transfer of a phosphate group, usually from ATP, to a substrate molecule.
Identifier: GO:0019209
Parent terms: is a enzyme activator activity; is a kinase regulator activity
Child terms with annotated genes: protein kinase activator activity (36)
